# Situs inversus totalis

Organism: Homo sapiens
Source: Orphanet rare diseases and associated genes

A rare developmental defect during embryogenesis characterized by complete mirror-imaged arrangement of the internal organs across the left-right axis of the body. Primary ciliary dyskinesia, Kartagener type, is frequently associated. Congenital heart disease are present in 43% of cases, which is less frequent than in patients with heterotaxy. Similarly, extracardiac and vascular anomalies can be associated (e.g. intestinal malrotation, spleen anomalies, absence of retrohepatic inferior vena cava, bilateral superior vena cava), but less frequently that in heterotaxy.

Associated genes (10):
- ANKS3 (ankyrin repeat and sterile alpha motif domain containing 3): disease-causing germline mutation(s), PMID:27417436
- CFAP52 (cilia and flagella associated protein 52): disease-causing germline mutation(s), PMID:25469542
- CFAP53 (cilia and flagella associated protein 53): disease-causing germline mutation(s), PMID:22577226
- CIROP (ciliated left-right organizer metallopeptidase): disease-causing germline mutation(s), PMID:34903892
- CITED2 (Cbp/p300 interacting transactivator with ED-rich tail 2): major susceptibility factor, (not yet assessed)
- DNAH9 (dynein axonemal heavy chain 9): disease-causing germline mutation(s) (loss of function), PMID:30471718
- MMP21 (matrix metallopeptidase 21): disease-causing germline mutation(s) (loss of function), PMID:26429889 PMID:26437028
- NME7 (NME/NM23 family member 7): disease-causing germline mutation(s), PMID:27060491
- NODAL (nodal growth differentiation factor): disease-causing germline mutation(s), PMID:19064609
- PKD1L1 (polycystin 1 like 1, transient receptor potential channel interacting): disease-causing germline mutation(s), PMID:27616478

Identifier: ORPHA:101063
Parent terms: is a Heart position anomaly; is a Non-syndromic visceral malformation of the liver, biliary tract, pancreas or spleen; is a Genetic cardiac anomaly
